Organism: Homo sapiens
Source: Human Phenotype Ontology gene annotations

Genes with this phenotype in their diseases (1):
- DCLRE1C (DNA cross-link repair 1C): T-B-NK+ severe combined immunodeficiency due to DCLRE1C deficiency (ORPHA:275, frequent)

Phenotype: Cutaneous granuloma
A granuloma localized to the skin, that is, a chronic inflammatory manifestation with localized aggregation of histiocytes with or without other inflammatory cells (such as plasma cells, eosinophils, or neutrophils), with or without necrosis, with or without vasculitis, with or without calcification, and with or without foreign bodies. Granulomas may be due to infection or chronic inflammatory disease or reactions to foreign material.
Identifier: HP:6000070
Parent terms: is a Granuloma
